Organism: Sus scrofa
Source: Gene Ontology annotations
Aspect: biological process
Evidence codes: IEA electronic annotation

Genes annotated directly (3):
- RYR2 (ryanodine receptor 2): involved in, IEA
- SLC9A1 (solute carrier family 9 member A1): involved in, IEA
- SLC8A1 (solute carrier family 8 member A1): involved in, IEA

GO term: positive regulation of the force of heart contraction
Any process that increases the force of heart muscle contraction.
Identifier: GO:0098735
Parent terms: is a regulation of the force of heart contraction
